Organism: Homo sapiens
Source: GeneSigDB
Tissue: Breast
Study organism: Human
Platform: affy_U133A
Source paper: PMID 19225562, TableS31

Genes (30):
HLA-DQA1, PARVB, AL109749.1, HLA-DRB4, HSP90AB1, CCL15, DSP, MMP1, BTG1, TPD52, MATN2, MRC1, RORA, MS4A6A, CD302, RRM2, MYO6, FABP7, COL10A1, C3orf52, SLC26A2, NLGN4X, HLA-DQB1, SELENBP1, CMAS,
SMARCD3, MCAM, INHBA, PLTP, VDAC1

Signature: Breast_Martin09_30genes
Table S3. Top genes differently expressed by race/ethnicity in ER-negative tumors* * Gene list for microdissected tumor epithelium comparing African-American and European-American patients (= reference). Genes that were found to be differently expressed (P ó 0.01) in the tumor epithelium of ER-positive tumors are excluded.
